Organism: Mus musculus
Source: Gene Ontology annotations
Aspect: biological process
Evidence codes: IEA electronic annotation; IMP mutant phenotype; ISO sequence orthology

Genes annotated directly (7):
- Ap2m1 (adaptor-related protein complex 2, mu 1 subunit): involved in, ISO
- Dnm1 (dynamin 1): involved in, IMP PMID:35220002
- Picalm (phosphatidylinositol binding clathrin assembly protein): involved in, ISO
- Rab22a (RAB22A, member RAS oncogene family): involved in, ISO
- Rab3b (RAB3B, member RAS oncogene family): involved in, IEA; ISO
- Rin3 (Ras and Rab interactor 3): acts upstream of or within, ISO
- Washc5 (WASH complex subunit 5): acts upstream of or within, IMP (occurs in melanocyte) PMID:27390154

Further genes annotated to more specific terms (12):
Als2, Bloc1s1, Bloc1s2, Borcs5, Borcs6, Borcs7, Borcs8, Chmp3, Kxd1, Pclo, Rab5a, Snapin

GO term: regulation of vesicle size
Any process that modulates the size of a vesicle.
Identifier: GO:0097494
Parent terms: is a regulation of cellular component size
Child terms with annotated genes: regulation of endosome size (12)
